Organism: Xenopus tropicalis
Source: Gene Ontology annotations
Aspect: biological process
Evidence codes: IBA biological aspect of ancestor

Genes annotated directly (1):
- hsd11b1 (hydroxysteroid (11-beta) dehydrogenase 1): involved in, IBA

Further genes annotated to more specific terms (7):
cyp46a1.2, cyp46a1.3, cyp46a1.6, LOC100498621, cyp46a1, cyp46a1.4, cyp7a1

GO term: steroid catabolic process
The chemical reactions and pathways resulting in the breakdown of steroids, compounds with a 1,2,cyclopentanoperhydrophenanthrene nucleus.
Identifier: GO:0006706
Synonyms: steroid breakdown; steroid catabolism; steroid degradation
Parent terms: is a steroid metabolic process; is a lipid catabolic process
Child terms with annotated genes: sterol catabolic process (7)
